Immune cells, Digit tip
Mus musculus, singleCellBase

Papers: Acquisition of a Unique Mesenchymal Precursor-like Blastema State Underlies Successful Adult Mammalian Digit Tip Regeneration
Tissue: Digit tip

Markers, PMID 31902657 (3):
- Aif1 (allograft inflammatory factor 1)
- Tnfrsf11a (tumor necrosis factor receptor superfamily, member 11a, NFKB activator)
- Tnfrsf13b (tumor necrosis factor receptor superfamily, member 13b)
